mRNA export from nucleus
Candida tropicalis MYA-3404, Gene Ontology annotations

The directed movement of mRNA from the nucleus to the cytoplasm.

Identifier: GO:0006406
Synonyms: mRNA export from cell nucleus; mRNA export out of nucleus; mRNA transport from nucleus to cytoplasm; mRNA-nucleus export
Parent terms: is a RNA export from nucleus; is a mRNA transport; part of gene expression
Child terms with annotated genes: poly(A)+ mRNA export from nucleus (1)
Aspect: biological process
Evidence codes: IEA electronic annotation

Genes annotated directly (3):
- CTRG_00357 (uncharacterized protein): acts upstream of or within, IEA
- CTRG_05713 (uncharacterized protein): acts upstream of or within, IEA
- NPL3 (mRNA-binding protein): acts upstream of or within, IEA

Further genes annotated to more specific terms (1):
GLE1
